Acrosin (ACR)
Therapeutic Target Database, literature-reported target

Gene: ACR
Synonyms: ACRS
EC number: EC 3.4.21.10
Function: Acrosin is the major protease of mammalian spermatozoa. It is a serine protease of trypsin-like cleavage specificity, it is synthesized in a zymogen form, proacrosin and stored in the acrosome.

Drugs by highest clinical status
Investigative: PMID3514912C9 (inhibitor)
